# SM3L.pa

Organism: Caenorhabditis elegans
Source: WormBase anatomy annotations

post-embryonic cell of pedigree SM3L.pa

Genes expressed here (1):
- dig-1 (Mesocentin): WBPaper00028377

Identifier: WBbt:0007344
Parent terms: is a post-embryonic cell
